Relations of Homo sapiens H2BC7 in MSigDB transcription factor motif sets, through Pathway Commons

H2BC7 has its expression controlled by AHR; REPIN1; TCF12; ZEB1.